# TG(16:1(9Z)/20:1(11Z)/20:3n6)

Organism: Homo sapiens
Source: Harmonizome dataset HMDB Metabolites of Enzymes
Set type: metabolite
Association: protein-metabolite associations by manual literature curation
Measurement: association by literature curation

Genes (34):
- PNPLA3 (patatin like domain 3, 1-acylglycerol-3-phosphate O-acyltransferase)
- PNLIP (pancreatic lipase)
- MOGAT3 (monoacylglycerol O-acyltransferase 3)
- APOC3 (apolipoprotein C3)
- LIPF (lipase F, gastric type)
- APOA4 (apolipoprotein A4)
- PNPLA4 (patatin like domain 4, phospholipase and triacylglycerol lipase)
- PNLIPRP1 (pancreatic lipase related protein 1)
- MTTP (microsomal triglyceride transfer protein)
- LIPE (lipase E, hormone sensitive type)
- CPT2 (carnitine palmitoyltransferase 2)
- CETP (cholesteryl ester transfer protein)
- CPT1B (carnitine palmitoyltransferase 1B)
- PLB1 (phospholipase B1)
- LIPG (lipase G, endothelial type)
- P4HB (prolyl 4-hydroxylase subunit beta)
- MGLL (monoglyceride lipase)
- LIPA (lipase A, lysosomal acid type)
- CES1 (carboxylesterase 1)
- SLC27A1 (solute carrier family 27 member 1)
- MOGAT2 (monoacylglycerol O-acyltransferase 2)
- APOB (apolipoprotein B)
- APOE (apolipoprotein E)
- CD36 (CD36 molecule (CD36 blood group))
- APOA1 (apolipoprotein A1)
- CPT1A (carnitine palmitoyltransferase 1A)
- APOA5 (apolipoprotein A5)
- LPL (lipoprotein lipase)
- MOGAT1 (monoacylglycerol O-acyltransferase 1)
- CEL (carboxyl ester lipase)
- LIPC (lipase C, hepatic type)
- PNLIPRP2 (pancreatic lipase related protein 2 (gene/pseudogene))
- DGAT2 (diacylglycerol O-acyltransferase 2)
- DGAT1 (diacylglycerol O-acyltransferase 1)

Link: http://www.hmdb.ca/metabolites/HMDB48665
